Organism: Homo sapiens
Source: Probes & Drugs

Targets (20):
- CYP2D6 (cytochrome P450 family 2 subfamily D member 6 (gene/pseudogene)): biochemical pActivity 5.0
- HIF1A (hypoxia inducible factor 1 subunit alpha): biochemical pActivity 5.6
- METAP1 (methionyl aminopeptidase 1): biochemical pActivity 4.89
- TP53 (tumor protein p53): biochemical pActivity 4.8
- ADORA3 (adenosine A3 receptor): biochemical pActivity 5.43
- PHKA2 (phosphorylase kinase regulatory subunit alpha 2): biochemical pActivity 4.5
- NPC1 (NPC intracellular cholesterol transporter 1): biochemical pActivity 5.45
- CYP1A2 (cytochrome P450 family 1 subfamily A member 2): biochemical pActivity 6.9; cellular pActivity 6.1
- FKBP1A (FKBP prolyl isomerase 1A): biochemical pActivity 4.22
- KDM4E (lysine demethylase 4E): biochemical pActivity 4.4
- ERVW-4 (endogenous retrovirus group W member 4): biochemical pActivity 4.84
- HDAC6 (histone deacetylase 6): biochemical pActivity 6.44
- SGSM3 (small G protein signaling modulator 3): biochemical pActivity 6.33
- SMN1 (survival of motor neuron 1, telomeric): biochemical pActivity 4.97
- TSHR (thyroid stimulating hormone receptor): biochemical pActivity 4.7
- CYP2C19 (cytochrome P450 family 2 subfamily C member 19): biochemical pActivity 5.1
- METAP2 (methionyl aminopeptidase 2): cellular pActivity 4.35
- RAB9A (RAB9A, member RAS oncogene family): biochemical pActivity 5.6
- CYP3A4 (cytochrome P450 family 3 subfamily A member 4): biochemical pActivity 4.4
- FXN (frataxin): inhibitor

Compound: THIABENDAZOLE
